Organism: Homo sapiens
Source: Harmonizome dataset DisGeNET Gene-Disease Associations
Set type: disease
Association: gene-disease associations curated from genetic association studies
Measurement: genetic association by data aggregation from genome-wide association and other genetic association studies

Genes (12):
- BMI1 (BMI1 proto-oncogene, polycomb ring finger)
- CAVIN2 (caveolae associated protein 2)
- ECE1 (endothelin converting enzyme 1)
- EDN3 (endothelin 3)
- EDNRB (endothelin receptor type B)
- GDNF (glial cell derived neurotrophic factor)
- NRG1 (neuregulin 1)
- RET (ret proto-oncogene)
- SEMA3C (semaphorin 3C)
- SEMA3D (semaphorin 3D)
- UTP25 (UTP25 small subunit processome component)
- VRK2 (VRK serine/threonine kinase 2)

Set: Congenital Intestinal Aganglionosis
Link: https://www.disgenet.org/browser/0/1/0/C3661523
